Organism: Homo sapiens
Source: miEAA, TransmiR Transcription factors precursor

microRNAs (773):
hsa-let-7a-2, hsa-let-7c, hsa-let-7e, hsa-let-7g, hsa-let-7i, hsa-mir-100, hsa-mir-101-2, hsa-mir-10392, hsa-mir-10393, hsa-mir-10394, hsa-mir-10395, hsa-mir-10396a, hsa-mir-10397, hsa-mir-10398, hsa-mir-10399, hsa-mir-103a-1, hsa-mir-103a-2, hsa-mir-10400, hsa-mir-10523, hsa-mir-10526, hsa-mir-106b, hsa-mir-107, hsa-mir-11401, hsa-mir-1178, hsa-mir-1179,
hsa-mir-1180, hsa-mir-1181, hsa-mir-1183, hsa-mir-1184-1, hsa-mir-1203, hsa-mir-12118, hsa-mir-12119, hsa-mir-12121, hsa-mir-12122, hsa-mir-12127, hsa-mir-12130, hsa-mir-12132, hsa-mir-12136, hsa-mir-1224, hsa-mir-1225, hsa-mir-1226, hsa-mir-1227, hsa-mir-1233-1, hsa-mir-1233-2, hsa-mir-1234, hsa-mir-1236, hsa-mir-124-2, hsa-mir-1243, hsa-mir-1244-1, hsa-mir-1248,
hsa-mir-1251, hsa-mir-1252, hsa-mir-1253, hsa-mir-1255a, hsa-mir-125a, hsa-mir-125b-1, hsa-mir-125b-2, hsa-mir-1262, hsa-mir-1266, hsa-mir-1268b, hsa-mir-1271, hsa-mir-1273c, hsa-mir-1273h, hsa-mir-1278, hsa-mir-128-1, hsa-mir-1281, hsa-mir-1282, hsa-mir-1285-1, hsa-mir-1287, hsa-mir-1288, hsa-mir-1289-1, hsa-mir-129-2, hsa-mir-1290, hsa-mir-1291, hsa-mir-1292,
hsa-mir-1293, hsa-mir-1296, hsa-mir-1301, hsa-mir-1302-10, hsa-mir-1302-11, hsa-mir-1302-2, hsa-mir-1302-3, hsa-mir-1303, hsa-mir-1304, hsa-mir-1306, hsa-mir-1307, hsa-mir-130b, hsa-mir-132, hsa-mir-1322, hsa-mir-1343, hsa-mir-135b, hsa-mir-137, hsa-mir-139, hsa-mir-140, hsa-mir-141, hsa-mir-1469, hsa-mir-146b, hsa-mir-149, hsa-mir-153-1, hsa-mir-153-2,
hsa-mir-1537, hsa-mir-1538, hsa-mir-1539, hsa-mir-15a, hsa-mir-15b, hsa-mir-16-1, hsa-mir-16-2, hsa-mir-17, hsa-mir-181a-1, hsa-mir-181b-1, hsa-mir-1825, hsa-mir-1843, hsa-mir-185, hsa-mir-186, hsa-mir-18a, hsa-mir-1908, hsa-mir-1909, hsa-mir-190a, hsa-mir-191, hsa-mir-1910, hsa-mir-1913, hsa-mir-1914, hsa-mir-1915, hsa-mir-192, hsa-mir-194-2,
hsa-mir-199a-1, hsa-mir-19a, hsa-mir-19b-1, hsa-mir-200a, hsa-mir-200b, hsa-mir-200c, hsa-mir-20a, hsa-mir-21, hsa-mir-210, hsa-mir-211, hsa-mir-2110, hsa-mir-2116, hsa-mir-212, hsa-mir-219a-1, hsa-mir-22, hsa-mir-2276, hsa-mir-2277, hsa-mir-2278, hsa-mir-23a, hsa-mir-23b, hsa-mir-24-1, hsa-mir-24-2, hsa-mir-2467, hsa-mir-25, hsa-mir-2681,
hsa-mir-2682, hsa-mir-27a, hsa-mir-27b, hsa-mir-28, hsa-mir-2861, hsa-mir-2909, hsa-mir-301a, hsa-mir-301b, hsa-mir-3064, hsa-mir-30b, hsa-mir-30c-1, hsa-mir-30d, hsa-mir-30e, hsa-mir-3115, hsa-mir-3116-1, hsa-mir-3120, hsa-mir-3121, hsa-mir-3122, hsa-mir-3124, hsa-mir-3128, hsa-mir-3130-2, hsa-mir-3133, hsa-mir-3136, hsa-mir-3137, hsa-mir-3138,
hsa-mir-3140, hsa-mir-3143, hsa-mir-3144, hsa-mir-3145, hsa-mir-3146, hsa-mir-3150a, hsa-mir-3150b, hsa-mir-3151, hsa-mir-3153, hsa-mir-3155a, hsa-mir-3155b, hsa-mir-3157, hsa-mir-3158-1, hsa-mir-3159, hsa-mir-3160-1, hsa-mir-3163, hsa-mir-3165, hsa-mir-3174, hsa-mir-3175, hsa-mir-3177, hsa-mir-3178, hsa-mir-3180-1, hsa-mir-3180-2, hsa-mir-3180-3, hsa-mir-3180-4,
hsa-mir-3180-5, hsa-mir-3181, hsa-mir-3184, hsa-mir-3185, hsa-mir-3189, hsa-mir-3190, hsa-mir-3191, hsa-mir-3192, hsa-mir-3193, hsa-mir-3194, hsa-mir-3198-2, hsa-mir-3199-2, hsa-mir-32, hsa-mir-320a, hsa-mir-320b-1, hsa-mir-320b-2, hsa-mir-324, hsa-mir-339, hsa-mir-33a, hsa-mir-33b, hsa-mir-34a, hsa-mir-3529, hsa-mir-3610, hsa-mir-3611, hsa-mir-3614,
hsa-mir-3615, hsa-mir-3618, hsa-mir-3620, hsa-mir-3646, hsa-mir-3648-2, hsa-mir-3649, hsa-mir-3651, hsa-mir-3652, hsa-mir-3654, hsa-mir-3655, hsa-mir-3657, hsa-mir-365a, hsa-mir-3661, hsa-mir-3662, hsa-mir-3675, hsa-mir-3677, hsa-mir-3678, hsa-mir-3680-2, hsa-mir-3684, hsa-mir-3688-2, hsa-mir-3691, hsa-mir-378a, hsa-mir-378d-2, hsa-mir-378h, hsa-mir-378j,
hsa-mir-383, hsa-mir-3909, hsa-mir-3912, hsa-mir-3913-1, hsa-mir-3913-2, hsa-mir-3916, hsa-mir-3917, hsa-mir-3919, hsa-mir-3922, hsa-mir-3928, hsa-mir-3929, hsa-mir-3935, hsa-mir-3936, hsa-mir-3939, hsa-mir-3941, hsa-mir-3944, hsa-mir-3960, hsa-mir-422a, hsa-mir-423, hsa-mir-425, hsa-mir-4251, hsa-mir-4256, hsa-mir-4258, hsa-mir-4260, hsa-mir-4263,
hsa-mir-4279, hsa-mir-4284, hsa-mir-4285, hsa-mir-4292, hsa-mir-4295, hsa-mir-4296, hsa-mir-4301, hsa-mir-4306, hsa-mir-4308, hsa-mir-4315-1, hsa-mir-4315-2, hsa-mir-4326, hsa-mir-4328, hsa-mir-4422, hsa-mir-4423, hsa-mir-4427, hsa-mir-4434, hsa-mir-4435-1, hsa-mir-4435-2, hsa-mir-4436b-1, hsa-mir-4438, hsa-mir-4440, hsa-mir-4441, hsa-mir-4442, hsa-mir-4444-1,
hsa-mir-4448, hsa-mir-4449, hsa-mir-4451, hsa-mir-4452, hsa-mir-4453, hsa-mir-4466, hsa-mir-4467, hsa-mir-4470, hsa-mir-4479, hsa-mir-4482, hsa-mir-4485, hsa-mir-4498, hsa-mir-449a, hsa-mir-449b, hsa-mir-449c, hsa-mir-4503, hsa-mir-4504, hsa-mir-4505, hsa-mir-4506, hsa-mir-4508, hsa-mir-4511, hsa-mir-4512, hsa-mir-4513, hsa-mir-4514, hsa-mir-4515,
hsa-mir-4517, hsa-mir-4519, hsa-mir-4520-2, hsa-mir-4522, hsa-mir-4523, hsa-mir-4530, hsa-mir-4534, hsa-mir-454, hsa-mir-4633, hsa-mir-4638, hsa-mir-4639, hsa-mir-4640, hsa-mir-4641, hsa-mir-4642, hsa-mir-4644, hsa-mir-4646, hsa-mir-4647, hsa-mir-4648, hsa-mir-4651, hsa-mir-4653, hsa-mir-4654, hsa-mir-4655, hsa-mir-4657, hsa-mir-4658, hsa-mir-4659a,
hsa-mir-4660, hsa-mir-4663, hsa-mir-4664, hsa-mir-4665, hsa-mir-4666a, hsa-mir-4667, hsa-mir-4668, hsa-mir-4669, hsa-mir-4673, hsa-mir-4674, hsa-mir-4677, hsa-mir-4680, hsa-mir-4685, hsa-mir-4690, hsa-mir-4695, hsa-mir-4705, hsa-mir-4706, hsa-mir-4707, hsa-mir-4708, hsa-mir-4709, hsa-mir-4712, hsa-mir-4714, hsa-mir-4716, hsa-mir-4720, hsa-mir-4721,
hsa-mir-4723, hsa-mir-4727, hsa-mir-4728, hsa-mir-4729, hsa-mir-4730, hsa-mir-4735, hsa-mir-4738, hsa-mir-4741, hsa-mir-4742, hsa-mir-4743, hsa-mir-4744, hsa-mir-4745, hsa-mir-4748, hsa-mir-4749, hsa-mir-4750, hsa-mir-4751, hsa-mir-4753, hsa-mir-4754, hsa-mir-4755, hsa-mir-4756, hsa-mir-4757, hsa-mir-4761, hsa-mir-4762, hsa-mir-4765, hsa-mir-4766,
hsa-mir-4769, hsa-mir-4771-2, hsa-mir-4774, hsa-mir-4775, hsa-mir-4777, hsa-mir-4779, hsa-mir-4781, hsa-mir-4782, hsa-mir-4784, hsa-mir-4786, hsa-mir-4789, hsa-mir-4793, hsa-mir-4794, hsa-mir-4795, hsa-mir-4796, hsa-mir-4800, hsa-mir-4802, hsa-mir-4804, hsa-mir-484, hsa-mir-486-1, hsa-mir-499a, hsa-mir-5001, hsa-mir-5004, hsa-mir-5008, hsa-mir-5009,
hsa-mir-5047, hsa-mir-5087, hsa-mir-5088, hsa-mir-5089, hsa-mir-5090, hsa-mir-5091, hsa-mir-5093, hsa-mir-5094, hsa-mir-5187, hsa-mir-5188, hsa-mir-5189, hsa-mir-5191, hsa-mir-544b, hsa-mir-548a-3, hsa-mir-548aa-2, hsa-mir-548al, hsa-mir-548an, hsa-mir-548ap, hsa-mir-548ar, hsa-mir-548aw, hsa-mir-548c, hsa-mir-548d-1, hsa-mir-548d-2, hsa-mir-548e, hsa-mir-548f-3,
hsa-mir-548h-3, hsa-mir-548k, hsa-mir-548l, hsa-mir-548o-2, hsa-mir-548s, hsa-mir-548u, hsa-mir-548z, hsa-mir-550a-1, hsa-mir-550a-2, hsa-mir-550a-3, hsa-mir-550b-1, hsa-mir-550b-2, hsa-mir-553, hsa-mir-554, hsa-mir-555, hsa-mir-558, hsa-mir-5581, hsa-mir-5582, hsa-mir-5583-2, hsa-mir-5584, hsa-mir-5585, hsa-mir-5587, hsa-mir-5588, hsa-mir-559, hsa-mir-5591,
hsa-mir-561, hsa-mir-562, hsa-mir-563, hsa-mir-564, hsa-mir-567, hsa-mir-568, hsa-mir-5682, hsa-mir-5687, hsa-mir-569, hsa-mir-5690, hsa-mir-5692b, hsa-mir-5692c-2, hsa-mir-5694, hsa-mir-5695, hsa-mir-5696, hsa-mir-5697, hsa-mir-5702, hsa-mir-5703, hsa-mir-5704, hsa-mir-5706, hsa-mir-5707, hsa-mir-5708, hsa-mir-576, hsa-mir-5787, hsa-mir-580,
hsa-mir-581, hsa-mir-582, hsa-mir-584, hsa-mir-586, hsa-mir-587, hsa-mir-588, hsa-mir-589, hsa-mir-590, hsa-mir-591, hsa-mir-593, hsa-mir-595, hsa-mir-597, hsa-mir-601, hsa-mir-603, hsa-mir-604, hsa-mir-6070, hsa-mir-6077, hsa-mir-6079, hsa-mir-6080, hsa-mir-6081, hsa-mir-609, hsa-mir-6090, hsa-mir-611, hsa-mir-612, hsa-mir-6124,
hsa-mir-6125, hsa-mir-613, hsa-mir-6133, hsa-mir-614, hsa-mir-616, hsa-mir-6165, hsa-mir-619, hsa-mir-621, hsa-mir-624, hsa-mir-625, hsa-mir-627, hsa-mir-628, hsa-mir-629, hsa-mir-632, hsa-mir-634, hsa-mir-635, hsa-mir-636, hsa-mir-637, hsa-mir-638, hsa-mir-639, hsa-mir-640, hsa-mir-641, hsa-mir-643, hsa-mir-644a, hsa-mir-647,
hsa-mir-648, hsa-mir-649, hsa-mir-6501, hsa-mir-6504, hsa-mir-6505, hsa-mir-6506, hsa-mir-6508, hsa-mir-6509, hsa-mir-6510, hsa-mir-6511a-1, hsa-mir-6511b-1, hsa-mir-6512, hsa-mir-6513, hsa-mir-6514, hsa-mir-6515, hsa-mir-6516, hsa-mir-658, hsa-mir-659, hsa-mir-661, hsa-mir-663a, hsa-mir-664a, hsa-mir-664b, hsa-mir-671, hsa-mir-6719, hsa-mir-6726,
hsa-mir-6728, hsa-mir-6729, hsa-mir-6730, hsa-mir-6732, hsa-mir-6733, hsa-mir-6735, hsa-mir-6736, hsa-mir-6737, hsa-mir-6738, hsa-mir-6739, hsa-mir-6740, hsa-mir-6741, hsa-mir-6742, hsa-mir-6743, hsa-mir-6746, hsa-mir-6747, hsa-mir-6748, hsa-mir-6749, hsa-mir-6750, hsa-mir-6751, hsa-mir-6752, hsa-mir-6753, hsa-mir-6754, hsa-mir-6755, hsa-mir-6757,
hsa-mir-6758, hsa-mir-6759, hsa-mir-6760, hsa-mir-6762, hsa-mir-6764, hsa-mir-6766, hsa-mir-6768, hsa-mir-6769b, hsa-mir-6770-1, hsa-mir-6770-3, hsa-mir-6771, hsa-mir-6772, hsa-mir-6773, hsa-mir-6775, hsa-mir-6776, hsa-mir-6777, hsa-mir-6778, hsa-mir-6779, hsa-mir-6780a, hsa-mir-6780b, hsa-mir-6781, hsa-mir-6782, hsa-mir-6783, hsa-mir-6785, hsa-mir-6786,
hsa-mir-6787, hsa-mir-6789, hsa-mir-6790, hsa-mir-6793, hsa-mir-6796, hsa-mir-6797, hsa-mir-6798, hsa-mir-6799, hsa-mir-6800, hsa-mir-6801, hsa-mir-6802, hsa-mir-6803, hsa-mir-6804, hsa-mir-6805, hsa-mir-6806, hsa-mir-6807, hsa-mir-6809, hsa-mir-6810, hsa-mir-6812, hsa-mir-6815, hsa-mir-6816, hsa-mir-6817, hsa-mir-6818, hsa-mir-6819, hsa-mir-6820,
hsa-mir-6822, hsa-mir-6823, hsa-mir-6824, hsa-mir-6825, hsa-mir-6826, hsa-mir-6827, hsa-mir-6829, hsa-mir-6830, hsa-mir-6831, hsa-mir-6832, hsa-mir-6834, hsa-mir-6835, hsa-mir-6836, hsa-mir-6837, hsa-mir-6839, hsa-mir-6840, hsa-mir-6842, hsa-mir-6843, hsa-mir-6844, hsa-mir-6846, hsa-mir-6847, hsa-mir-6848, hsa-mir-6849, hsa-mir-6850, hsa-mir-6851,
hsa-mir-6852, hsa-mir-6853, hsa-mir-6854, hsa-mir-6855, hsa-mir-6856, hsa-mir-6857, hsa-mir-6859-1, hsa-mir-6859-3, hsa-mir-6860, hsa-mir-6861, hsa-mir-6862-1, hsa-mir-6862-2, hsa-mir-6863, hsa-mir-6864, hsa-mir-6865, hsa-mir-6866, hsa-mir-6868, hsa-mir-6869, hsa-mir-6872, hsa-mir-6873, hsa-mir-6874, hsa-mir-6875, hsa-mir-6876, hsa-mir-6877, hsa-mir-6878,
hsa-mir-6879, hsa-mir-6882, hsa-mir-6883, hsa-mir-6885, hsa-mir-6886, hsa-mir-6888, hsa-mir-6889, hsa-mir-6890, hsa-mir-6893, hsa-mir-7-1, hsa-mir-7-3, hsa-mir-7106, hsa-mir-7107, hsa-mir-7109, hsa-mir-7110, hsa-mir-7111, hsa-mir-7112, hsa-mir-7150, hsa-mir-7155, hsa-mir-7159, hsa-mir-7161, hsa-mir-760, hsa-mir-761, hsa-mir-762, hsa-mir-765,
hsa-mir-7703, hsa-mir-7705, hsa-mir-7706, hsa-mir-7845, hsa-mir-7850, hsa-mir-7851, hsa-mir-7854, hsa-mir-7856, hsa-mir-7976, hsa-mir-8055, hsa-mir-8066, hsa-mir-8072, hsa-mir-8075, hsa-mir-8077, hsa-mir-8082, hsa-mir-8085, hsa-mir-8086, hsa-mir-8485, hsa-mir-874, hsa-mir-877, hsa-mir-885, hsa-mir-9-1, hsa-mir-9-3, hsa-mir-922, hsa-mir-924,
hsa-mir-92a-1, hsa-mir-92b, hsa-mir-93, hsa-mir-933, hsa-mir-937, hsa-mir-938, hsa-mir-939, hsa-mir-940, hsa-mir-941-1, hsa-mir-941-2, hsa-mir-941-3, hsa-mir-941-4, hsa-mir-941-5, hsa-mir-942, hsa-mir-943, hsa-mir-95, hsa-mir-9718, hsa-mir-9851, hsa-mir-9898, hsa-mir-9902-2, hsa-mir-9986, hsa-mir-99a, hsa-mir-99b

microRNA set: SIN3A
